ondansetron
Homo sapiens, DSigDB

Evidence: text mining of abstracts

Genes named with it (17):
- B3GAT1 (beta-1,3-glucuronyltransferase 1): PMID 25090823, 25050340, 21385988, 20097280, 20824481, 20724484
- CDT1 (chromatin licensing and DNA replication factor 1): PMID 20138015, 20707787, 20490798, 24084745, 24084745, 24084745
- CNR1 (cannabinoid receptor 1): PMID 24595502, 23791919, 23791919, 22678147, 22678147
- HTR2A (5-hydroxytryptamine receptor 2A): PMID 23756183, 23291880, 20179508, 24361360, 22542492
- HLP (hyperkeratosis lenticularis perstans): PMID 21073811, 20734049, 20201779, 23053255, 20490798, 21105702
- SLC22A1 (solute carrier family 22 member 1): PMID 20921968, 20921968, 23835420, 23922447, 23922447, 23922447
- VTRNA1-1 (vault RNA 1-1): PMID 23892797, 23892797, 23447129, 24660017, 22358093
- ARSA (arylsulfatase A): PMID 24497743, 24665236, 23798943, 22187767, 20597561, 23281658
- HTR4 (5-hydroxytryptamine receptor 4): PMID 21835193, 22907059, 21371464, 23935564, 23500097, 23500097
- DDR2 (discoidin domain receptor tyrosine kinase 2): PMID 20737524, 24406025, 23282069, 19958758, 20488195, 20482508
- HTR3B (5-hydroxytryptamine receptor 3B): PMID 23897038, 23183509, 23786674, 23786674, 21840870
- PPT1 (palmitoyl-protein thioesterase 1): PMID 20724484, 22644261, 21539837, 20844345, 22683863
- HTR3A (5-hydroxytryptamine receptor 3A): PMID 23799204, 23360084, 24507935, 20709148, 24330064, 22907059
- CYP2C8 (cytochrome P450 family 2 subfamily C member 8): PMID 21073811, 20921968, 20921968, 21596874, 21596874, 20201779
- HTT (huntingtin): PMID 22470354, 23739600, 21247998, 24773166, 24773166, 23897038
- P2RY2 (purinergic receptor P2Y2): PMID 20516364, 24571059, 21655029, 23984894, 21247998, 20967234
- CD52 (CD52 molecule): PMID 20509026, 23578248, 22171087, 22128258, 24582849, 22451092
